# single-strand selective uracil DNA N-glycosylase activity

Organism: Bos taurus
Source: Gene Ontology annotations
Aspect: molecular function
Evidence codes: IBA biological aspect of ancestor; IEA electronic annotation; ISS sequence or structural similarity

Catalysis of the cleavage of the N-C1' glycosidic bond between the damaged DNA base and the deoxyribose sugar, releasing a free base and leaving an apyrimidinic (AP) site. Enzymes with this activity recognize and remove uracil bases present in single-stranded DNA.

Genes annotated directly (1):
- SMUG1 (single-strand-selective monofunctional uracil-DNA glycosylase 1): enables, IEA; ISS; IBA

Identifier: GO:0017065
Synonyms: single-strand selective monofunctional uracil-DNA glycosylase activity
Parent terms: is a uracil DNA N-glycosylase activity
